EMC3 (Saccharomyces cerevisiae): relations recorded in curated interaction databases

EMC3 interacts with CCR4 (BioGRID) [PMID 29158339]; EMC1 (BioGRID) [PMID 19325107]; EMC2 (IntAct/BioGRID) [PMID 19325107, 25313861]; EMC4 (IntAct) [PMID 25313861]; EMC6 (IntAct) [PMID 25313861]; NAB2 (BioGRID) [PMID 19840948]; NAF1 (IntAct) [PMID 14690591]; SLF1 (BioGRID) [PMID 22271760].
EMC3 is in a complex with EMC1 (IntAct) [PMID 14681455, 19325107, 25313861]; EMC2 (IntAct) [PMID 14681455, 19325107, 25313861]; EMC4 (IntAct) [PMID 14681455, 19325107, 25313861]; EMC6 (IntAct) [PMID 14681455, 19325107, 25313861].